Compound: BETAXOLOL
Species: Homo sapiens
Database: Probes & Drugs

Targets (10):
- LMNA (lamin A/C): biochemical pActivity 4.6
- AMPC: biochemical pActivity 4.4
- GAA (alpha glucosidase): biochemical pActivity 4.25
- ADRB1 (adrenoceptor beta 1): antagonist; biochemical pActivity 8.66; drug target
- ADRB2 (adrenoceptor beta 2): antagonist; biochemical pActivity 7.7; cellular pActivity 6.2
- SIGMAR1 (sigma receptor chaperone 1): biochemical pActivity 6.61
- ADRB3 (adrenoceptor beta 3): biochemical pActivity 5.97
- BLM (BLM RecQ like helicase): biochemical pActivity 4.3
- TMEM97 (transmembrane protein 97): biochemical pActivity 5.78
- CYP2D6 (cytochrome P450 family 2 subfamily D member 6 (gene/pseudogene)): biochemical pActivity 4.18
